# antioxidant activity

Organism: Candida albicans SC5314
Source: Gene Ontology annotations
Aspect: molecular function
Evidence codes: IEA electronic annotation

Inhibition of the reactions brought about by dioxygen (O2) or peroxides. Usually the antioxidant is effective because it can itself be more easily oxidized than the substance protected. The term is often applied to components that can trap free radicals, thereby breaking the chain reaction that normally leads to extensive biological damage.

Genes annotated directly (2):
- DOT5 (thioredoxin peroxidase): enables, IEA
- TRX1 (thioredoxin): enables, IEA

Further genes annotated to more specific terms (26):
SOD3, GPX1, PRX1, TSA1B, TRP99, GPX31, GPX2, CAALFM_C504530WA, CAALFM_C111890WA, CAT1, CAALFM_C205060CA, AHP2, TRR1, CAALFM_C500810CA, CAALFM_C301850WA, SOD5, SOD2, GTT13, SOD1, CCP1, GLR1, SOD6, TSA1, AHP1, GPX3,
SOD4

Identifier: GO:0016209
Parent terms: is a molecular_function
Child terms with annotated genes: glutathione-disulfide reductase (NADPH) activity (1); peroxidase activity (16); superoxide dismutase activity (8); thioredoxin-disulfide reductase (NADPH) activity (1); sulfiredoxin activity (1)
